# glycolipid translocation

Organism: Danio rerio
Source: Gene Ontology annotations
Aspect: biological process
Evidence codes: IBA biological aspect of ancestor

The translocation, or flipping, of glycolipid molecules from one monolayer of a membrane bilayer to the opposite monolayer.

Genes annotated directly (1):
- rft1 (RFT1 homolog): involved in, IBA

Identifier: GO:0034203
Parent terms: is a lipid translocation; is a glycolipid transport
